myeloid cell homeostasis
Sus scrofa, Gene Ontology annotations

The process of regulating the proliferation and elimination of myeloid cells such that the total number of myeloid cells within a whole or part of an organism is stable over time in the absence of an outside stimulus.

Identifier: GO:0002262
Parent terms: is a immune system process; is a homeostasis of number of cells
Child terms with annotated genes: neutrophil homeostasis (5); mast cell homeostasis (1); erythrocyte homeostasis (53); monocyte homeostasis (1)
Aspect: biological process
Evidence codes: IEA electronic annotation; ISS sequence or structural similarity

Genes annotated directly (2):
- SH2B3 (SH2B adaptor protein 3): involved in, IEA
- SOD1 (superoxide dismutase 1): involved in, ISS

Further genes annotated to more specific terms (57):
A0A287BS91, ABCB10, AHSP, ALAS2, ANXA1, ATP5IF1, CASP3, CDIN1, CEBPG, DMTN, DYRK3, EPO, F1RII5, FLVCR1, GATA1, HBA, HBB, HBE1, HBM, HBQ1, HBZ, HCLS1, HMGB1, HMOX1, HSPA9,
IKZF1, IL6, JAK2, KCNQ1, KIT, KMT2E, LOC110259958, LYAR, MED1, MFHAS1, MIMS2, MPIG6B, NEMP1, P02009, P04246, PLEK2, RACGAP1, RCOR1, RPS14, SELENOW, SLC15A4, SLC1A5, SLC25A38, SLC25A5, SMIM1,
TAL1, TENT4B, TSPO2, UFL1, XKR8, ZBTB7A, ZFPM1
